Organism: Caenorhabditis elegans
Source: Alliance of Genome Resources disease annotations
Evidence codes: IEA electronic annotation

Associated genes (1):
- xnp-1 (Transcriptional regulator ATRX homolog): implicated via orthology, IEA based on ATRX (Hsa)

Disease: X-linked intellectual disability-hypotonic facies syndrome-1
A syndromic X-linked intellectual disability that is characterized primarily by severely impaired intellectual development, dysmorphic facies, and a highly skewed X-inactivation pattern in carrier women and that has material basis in mutation in the ATRX gene on chromosome Xq13. This now comprises several syndromes previously reported separately, including Carpenter-Waziri syndrome, Holmes-Gang syndrome, and Smith-Fineman-Myers syndrome.
Identifier: DOID:0080982
Synonyms: Carpenter-Waziri syndrome; Chudley-Lowry-Hoar syndrome; Chudley-Lowry syndrome; Chudley mental retardation syndrome; Chudley syndrome 1; Holmes-Gang syndrome
Parent terms: is a syndromic X-linked intellectual disability; is a hypogonadism; is a Growth Disorders; is a Deafness
